double-strand break repair via single-strand annealing
Xenopus laevis, Gene Ontology annotations

Repair of a DSB made between two repeated sequences oriented in the same direction occurs primarily by the single strand annealing pathway. The ends of the break are processed by a 5' to 3' exonuclease, exposing complementary single-strand regions of the direct repeats that can anneal, resulting in a deletion of the unique DNA between the direct repeats.

Identifier: GO:0045002
Parent terms: is a double-strand break repair
Child terms with annotated genes: DNA double-strand break processing involved in repair via single-strand annealing (2)
Aspect: biological process
Evidence codes: IDA direct assay; IEA electronic annotation

Genes annotated directly (2):
- dna2.S (DNA replication helicase/nuclease 2 S homeolog): acts upstream of or within, IDA PMID:18820296
- rad52.S (RAD52 homolog, DNA repair protein S homeolog): acts upstream of or within, IEA

Further genes annotated to more specific terms (1):
- rnf138.S (ring finger protein 138 S homeolog)
